GO term: tendon cell differentiation
Species: Gallus gallus
Database: Gene Ontology annotations
Description: The process in which a relatively unspecialized cell acquires the specialized features of a tendon cell. Tendon cell are elongated fibrocytes in which the cytoplasm is stretched between the collagen fibres of the tendon. Tendon cells have a central cell nucleus with a prominent nucleolus, a well-developed rough endoplasmic reticulum, and are responsible for synthesis and turnover of tendon fibres and ground substance.
Identifier: GO:0035990
Synonyms: muscle attachment cell differentiation
Parent terms: is a cell differentiation; part of tendon formation
Aspect: biological process
Evidence codes: IEA electronic annotation

Genes annotated directly (1):
- BMP4 (bone morphogenetic protein 4): involved in, IEA
